Organism: Homo sapiens
Source: miEAA, miRTarBase mature

microRNAs (2):
hsa-miR-361-5p, hsa-miR-148a-3p

microRNA set: ZNF92
